# succinylcholine

Organism: Homo sapiens
Source: DSigDB
Evidence: text mining of abstracts

Genes named with it (3):
- AATF (apoptosis antagonizing transcription factor): PMID 20499803, 23400986, 24440731, 20589221, 21206368, 22053728
- ARSA (arylsulfatase A): PMID 21696933, 24459620, 21116659, 20868965, 22174467, 21772925
- RYR1 (ryanodine receptor 1): PMID 21271335, 21455645, 21455645, 24275933, 21474662, 23476141
